Organism: Mus musculus
Source: Gene Ontology annotations
Aspect: molecular function
Evidence codes: IDA direct assay

Genes annotated directly (2):
- Ttll4 (tubulin tyrosine ligase-like family, member 4): enables, IDA PMID:17499049; IDA PMID:26829768
- Ttll6 (tubulin tyrosine ligase-like family, member 6): enables, IDA PMID:26829768; IDA PMID:32747782

Further genes annotated to more specific terms (8):
Ttll9, Ttll1, Ttll2, Ttll5, Ttll7, Ttll11, Ttll13, Tpgs1

GO term: protein-glutamic acid ligase activity
Catalysis of the posttranslational transfer of one or more glutamate residues to a specific residue on a target protein.
Identifier: GO:0070739
Synonyms: protein glutamylase activity; protein-glutamate ligase activity
Parent terms: is a acid-amino acid ligase activity; is a catalytic activity, acting on a protein
Child terms with annotated genes: tubulin-glutamic acid ligase activity (10); protein-glutamic acid ligase activity, initiating (5); protein-glutamic acid ligase activity, elongating (7)
